Organism: Mus musculus (genes given as human orthologs)
Source: Harmonizome dataset MPO Gene-Phenotype Associations
Set type: phenotype
Association: gene-phenotype associations from phenotyping studies of knockout mice
Measurement: association by various assays depending on phenotype

Genes (23):
- ZDHHC13 (zDHHC palmitoyltransferase 13)
- CTSB (cathepsin B)
- APCS (amyloid P component, serum)
- CAV1 (caveolin 1)
- SORL1 (sortilin related receptor 1)
- APOE (apolipoprotein E)
- PSAP (prosaposin)
- SORCS1 (sortilin related VPS10 domain containing receptor 1)
- TRIB2 (tribbles pseudokinase 2)
- IL2 (interleukin 2)
- PIN1 (peptidylprolyl cis/trans isomerase, NIMA-interacting 1)
- CTSK (cathepsin K)
- APOA2 (apolipoprotein A2)
- APP (amyloid beta precursor protein)
- CST3 (cystatin C)
- IDE (insulin degrading enzyme)
- CSF1 (colony stimulating factor 1)
- RELB (RELB proto-oncogene, NF-kB subunit)
- MME (membrane metalloendopeptidase)
- CFH (complement factor H)
- CTSV (cathepsin V)
- LDLR (low density lipoprotein receptor)
- NCKAP1L (NCK associated protein 1 like)

Gene set: amyloidosis
An acquired metabolic disease that involves abnormal deposited of amyloid proteins in organs and/or tissues. (Human Disease Ontology, DOID_9120)
Link: http://www.informatics.jax.org/searches/Phat.cgi?id=MP:0000604
